Organism: Danio rerio
Source: Gene Ontology annotations
Aspect: biological process
Evidence codes: IMP mutant phenotype

Genes annotated directly (1):
- ins (preproinsulin): acts upstream of or within, IMP PMID:26658317

GO term: positive regulation of pancreatic A cell differentiation
Any process that activates or increases the frequency, rate or extent of pancreatic A cell differentiation.
Identifier: GO:2000228
Synonyms: positive regulation of pancreatic alpha cell differentiation
Parent terms: is a positive regulation of epithelial cell differentiation; is a positive regulation of multicellular organismal process; is a regulation of pancreatic A cell differentiation
Regulates: positively regulates pancreatic A cell differentiation
